positive regulation of filopodium assembly (GO:0051491)
Mus musculus, miEAA, GO Annotations indirect mature

microRNAs (72):
mmu-miR-362-3p, mmu-miR-466o-3p, mmu-miR-706, mmu-miR-467f, mmu-miR-103-3p, mmu-miR-669j, mmu-miR-297a-5p, mmu-miR-297b-5p, mmu-miR-381-3p, mmu-miR-669i, mmu-miR-410-3p, mmu-miR-297c-5p, mmu-miR-124-3p, mmu-miR-10b-5p, mmu-miR-7b-5p, mmu-miR-873a-5p, mmu-miR-133a-3p, mmu-miR-466f-3p, mmu-miR-29b-3p, mmu-miR-7073-3p, mmu-miR-709, mmu-miR-466l-3p, mmu-miR-541-5p, mmu-miR-758-3p, mmu-miR-3072-3p,
mmu-miR-532-5p, mmu-miR-3097-5p, mmu-miR-150-5p, mmu-miR-448-3p, mmu-miR-122-5p, mmu-miR-292a-5p, mmu-miR-344d-3p, mmu-miR-3095-5p, mmu-miR-1a-3p, mmu-miR-200a-3p, mmu-miR-466i-3p, mmu-miR-340-5p, mmu-miR-298-5p, mmu-miR-26a-5p, mmu-miR-125b-1-3p, mmu-miR-339-5p, mmu-miR-301b-3p, mmu-miR-344e-3p, mmu-miR-466m-3p, mmu-miR-669k-3p, mmu-miR-425-5p, mmu-miR-330-5p, mmu-miR-15a-5p, mmu-miR-140-5p, mmu-miR-9-5p,
mmu-miR-669c-3p, mmu-miR-149-5p, mmu-miR-190a-5p, mmu-miR-539-3p, mmu-miR-223-3p, mmu-miR-30e-5p, mmu-miR-290a-5p, mmu-miR-511-5p, mmu-miR-181a-5p, mmu-miR-362-5p, mmu-miR-6365, mmu-miR-466q, mmu-miR-669h-3p, mmu-miR-10a-5p, mmu-miR-669f-3p, mmu-miR-34b-5p, mmu-let-7b-5p, mmu-miR-3079-5p, mmu-miR-544-5p, mmu-miR-202-3p, mmu-miR-208a-5p, mmu-miR-329-3p
